Organism: Homo sapiens
Source: Orphanet rare diseases and associated genes

Associated genes (1):
- DYT13 (dystonia 13, torsion): disease-causing germline mutation(s), PMID:11261511

Disease: Primary dystonia, DYT13 type
A rare primary torsion dystonia characterized by focal or segmental dystonia with onset either in the cranial-cervical region or in the upper limbs. Age of onset varies between 5 years and adulthood, with a mean age of onset of 16 years. Clinical manifestations are generally mild and slowly progressive.
Identifier: ORPHA:98807
Parent terms: is a Focal, segmental or multifocal dystonia
